# MOCS3

Organism: Homo sapiens
Source: Enrichr library BioPlex 2017
Set type: proteins that physically interact with the named protein or belong to its complex
Resource: http://bioplex.hms.harvard.edu/

Genes (11):
- LIN9 (lin-9 DREAM MuvB core complex component)
- POMK (protein O-mannose kinase)
- HSPA6 (heat shock protein family A (Hsp70) member 6)
- FBXL18 (F-box and leucine rich repeat protein 18)
- SACS (sacsin molecular chaperone)
- HERC4 (HECT and RLD domain containing E3 ubiquitin protein ligase 4)
- ALX3 (ALX homeobox 3)
- VPS16 (VPS16 core subunit of CORVET and HOPS complexes)
- DYNC2H1 (dynein cytoplasmic 2 heavy chain 1)
- RSPH9 (radial spoke head component 9)
- KLC2 (kinesin light chain 2)
